# GOBP_ESTABLISHMENT_OF_LEFT_RIGHT_ASYMMETRY

Organism: Homo sapiens
Source: MSigDB 2026.2.Hs, GO biological process

establishment of left/right asymmetry

Members (6):
CFAP45, CFAP52, CIROP, CIROZ, ENKUR, PIERCE1

Exact source: GO:0061966
